Single cell expression cluster 87: B-cells - Adaptive immunity: Humoral response
Homo sapiens, Human Protein Atlas

Genes (200):
RHBDD1, BACH2, OR56B2, CCDC6, ANKRD44, ENTPD4, NUP88, SIPA1L3, QRSL1, ARID5B, LMBRD1, PARP14, SETDB2, USF1, CD180, NSD3, CHMP7, ZNF669, BANK1, RBM6, DDX6, TRAF5, SWAP70, ERAP2, TCF3,
PAX5, SREBF2, SP100, OR56B1, KLHL6, CXCR4, TNRC6B, PWP1, ENSG00000260371, CD70, RABEP2, JADE3, GLYATL1B, BCL7A, ADPGK, CD37, POLM, FCRL1, SEL1L3, TAL2, STK17A, ARHGAP25, TMEM62, E2F5, STAP1,
KDM4C, MS4A1, MRPS27, GGA2, SP140L, ADAM28, OSBPL10, BLK, ENSG00000285868, VPREB3, TMEM131L, CD48, C12orf42, TRIM38, CD22, MTX3, TFEC, CXCR5, LY9, ST6GAL1, TRAJ54, BCAS4, MDM4, BTLA, STRBP,
DRAM2, ADK, ESPNL, PLEKHG7, ZNF107, GNG7, CD72, CMTM7, IL16, RNF41, TMEM243, PRPSAP2, PACS1, FCRL3, HVCN1, NEK6, SCIMP, SIDT1, ZNF860, SP140, CCDC32, EIF2AK3, NCOA3, PLEKHF2, APOBEC3F,
IQCB1, IGLV5-37, PLEKHA2, WASHC4, DENND5B, USP8, OR6C1, FCMR, CNPPD1, ARHGAP4, MGAT5, SP110, CSNK1G3, BMF, HELQ, P2RY10, RALGPS2, TRIM22, CYB561D2, HTR3A, AP1B1, OSTN, SERPINA9, KLHL14, DTNBP1,
OR52N4, CDK14, RCSD1, TMEM156, ZBTB24, ARHGEF18, ANGPTL1, IGLJ3, PPP3CC, PIKFYVE, SRSF10, PDE7A, ELF1, JAZF1, ARL14EPL, RABEP1, TRAK1, ANKRD49, DARS1, JADE2, ZCCHC10, TNFRSF13C, AICDA, ZNF318, ITSN2,
TNFRSF13B, FAM117B, BTG1, BEND4, SESN3, CNR2, KLHL24, ENSG00000285404, TCEA1, LRRC74BNL, POU2F2, IKZF3, ZNF627, TBC1D5, GSAP, ATF7IP, CHPT1, PRDM4, MBD4, DIPK1A, TMEM131, P2RY8, GLO1, WNT16, ENSG00000285947,
ZCCHC7, RPS4Y2, SNX2, CEPT1, GPR18, FCER2, PHF6, TXNIP, TLR10, CIAO3, CD19, FCRLA, RHOH, PARP15, FCRL2, FAM3C, SHISAL2A, AFF3, RAB30, CR2, CLEC17A, PRDM2, TPD52, NRROS, P2RX5
